Organism: Homo sapiens
Source: Harmonizome dataset PFOCR Pathway Figure Associations 2024
Set type: pathway
Association: protein-pathway associations extracted from figures in published literature
Measurement: association by literature curation

Genes (7):
AXIN2, CD44, MDM2, MYC, NLK, TCF4, WIF1

Set: PMC3156782__F2
Wnt/Beta-catenin signaling pathway generated by Ingenuity Pathway Analysis (IPA) (Pathway Figure Optical Character Recognition, )
Study: PMC3156782
Link: https://pfocr.wikipathways.org/figures/PMC3156782__F2.html
